Relations of Homo sapiens RPL5 in curated interaction databases, through Pathway Commons (part 2 of 2)

RPL5 interacts with RPL35A (IntAct/BioGRID) [PMID 25901680, 26344197, 29143818, 33479117, 35271311]; RPL36 (IntAct/BioGRID) [PMID 22939629, 25901680, 26344197, 29143818, 33479117, 35271311]; RPL36A (IntAct) [PMID 25901680, 29143818, 33479117]; RPL36AL (BioGRID) [PMID 33961781]; RPL37 (IntAct/BioGRID) [PMID 25901680, 29143818, 33479117, 35831314]; RPL37A (IntAct/BioGRID) [PMID 22939629, 25901680, 26344197, 28514442, 29143818, 33479117 and 2 more]; RPL38 (IntAct/BioGRID) [PMID 22939629, 25901680, 26344197, 29143818, 33479117, 35271311 and 1 more]; RPL39 (IntAct/BioGRID) [PMID 25901680, 29143818, 33479117, 35271311]; RPL3L (BioGRID) [PMID 26344197]; RPL4 (IntAct/DIP/BioGRID) [PMID 22939629, 25866880, 25901680, 26344197, 26908445, 29143818 and 3 more]; RPL41 (IntAct) [PMID 25901680, 29143818]; RPL6 (IntAct/BioGRID) [PMID 22939629, 25901680, 26344197, 29143818, 33479117, 35271311 and 1 more]; RPL7 (IntAct/BioGRID/HPRD) [PMID 16263121, 22939629, 25901680, 26344197, 29143818, 33479117 and 1 more]; RPL7A (IntAct/BioGRID) [PMID 22939629, 25901680, 26344197, 29143818, 33479117, 33961781 and 2 more]; RPL8 (IntAct/BioGRID) [PMID 22939629, 25901680, 26344197, 29143818, 33479117, 35271311]; RPL9 (IntAct/BioGRID) [PMID 22939629, 25901680, 26344197, 29143818, 33479117, 35271311 and 1 more]; RPL9P7 (IntAct/BioGRID) [PMID 22939629, 25901680, 26344197, 29143818, 33479117, 35271311 and 1 more]; RPL9P8 (IntAct/BioGRID) [PMID 22939629, 25901680, 26344197, 29143818, 33479117, 35271311 and 1 more]; RPLP0 (BioGRID/HPRD) [PMID 16263121, 22939629, 26344197, 33961781, 35271311, 35831314]; RPLP0P6 (BioGRID) [PMID 22939629]; RPLP1 (BioGRID) [PMID 26344197, 35271311]; RPLP2 (BioGRID) [PMID 22939629, 26344197, 35271311, 35831314]; RPN1 (IntAct) [PMID 28877994]; RPRD1B (IntAct) [PMID 28877994]; RPS10 (IntAct/BioGRID) [PMID 22939629, 25901680, 26344197, 29143818, 35271311].
RPL5 interacts with RPS10P5 (BioGRID) [PMID 22939629]; RPS11 (IntAct/BioGRID) [PMID 22939629, 25901680, 26344197, 29143818, 35271311]; RPS12 (IntAct/BioGRID) [PMID 22939629, 26344197, 29143818, 35271311]; RPS13 (IntAct/BioGRID) [PMID 22939629, 25901680, 26344197, 29143818, 35271311]; RPS14 (IntAct/BioGRID) [PMID 22939629, 25901680, 26344197, 29143818, 35271311]; RPS15 (IntAct/BioGRID) [PMID 25901680, 26344197, 29143818, 35271311, 35831314]; RPS15A (IntAct/BioGRID) [PMID 22939629, 25901680, 26344197, 29143818, 35271311]; RPS16 (IntAct/BioGRID) [PMID 22939629, 25901680, 26344197, 29143818, 35271311]; RPS17 (IntAct/BioGRID) [PMID 22939629, 25901680, 26344197, 29143818, 35271311]; RPS18 (IntAct/BioGRID) [PMID 25901680, 26344197, 29143818, 35271311]; RPS19 (IntAct/BioGRID) [PMID 22939629, 25901680, 26344197, 29143818, 35271311]; RPS2 (IntAct/BioGRID) [PMID 22939629, 25901680, 26344197, 29143818, 35271311]; RPS20 (IntAct/DIP/BioGRID) [PMID 22939629, 25866880, 25901680, 26344197, 29143818, 35271311]; RPS21 (IntAct/BioGRID) [PMID 22939629, 25901680, 29143818, 35271311]; RPS23 (IntAct/BioGRID) [PMID 20434207, 22939629, 25901680, 26344197, 29143818, 35271311]; RPS24 (IntAct/BioGRID) [PMID 22939629, 25901680, 29143818, 34079125, 35271311]; RPS25 (IntAct/BioGRID) [PMID 22939629, 25901680, 26344197, 29143818, 35271311]; RPS26 (IntAct/BioGRID) [PMID 22939629, 25901680, 26344197, 29143818, 35271311]; RPS27 (IntAct/BioGRID) [PMID 25901680, 26344197, 29143818, 35271311]; RPS27A (IntAct/BioGRID) [PMID 22939629, 25901680, 29143818]; RPS27L (BioGRID) [PMID 22939629, 35271311]; RPS28 (IntAct/BioGRID) [PMID 22939629, 25901680, 29143818, 35271311]; RPS29 (IntAct) [PMID 25901680, 29143818]; RPS3 (IntAct/DIP/BioGRID) [PMID 22939629, 25866880, 25901680, 26344197, 29143818, 35271311]; RPS3A (IntAct/BioGRID/HPRD) [PMID 16263121, 22939629, 25901680, 26344197, 29143818, 35271311].
RPL5 interacts with RPS4X (IntAct/BioGRID/HPRD) [PMID 16263121, 22939629, 25901680, 26344197, 29143818, 35271311]; RPS5 (IntAct/BioGRID) [PMID 22939629, 25901680, 26344197, 29143818, 35271311]; RPS6 (IntAct/BioGRID/HPRD) [PMID 16263121, 20434207, 22939629, 25901680, 26344197, 29143818 and 2 more]; RPS7 (IntAct/BioGRID) [PMID 22939629, 25901680, 26344197, 28514442, 29143818, 33961781 and 1 more]; RPS8 (IntAct/BioGRID) [PMID 22939629, 25901680, 26344197, 29143818, 35271311]; RPS9 (IntAct/BioGRID) [PMID 22939629, 25901680, 26344197, 29143818, 35271311]; RPSA (IntAct/BioGRID/HPRD) [PMID 16263121, 22939629, 25901680, 26344197, 28877994, 29143818 and 1 more]; RRBP1 (IntAct/BioGRID) [PMID 28877994, 35271311]; RRP12 (BioGRID) [PMID 22939629]; RRP15 (BioGRID) [PMID 35271311]; RRP1B (IntAct/BioGRID) [PMID 19710015, 20926688, 35271311]; RRP9 (BioGRID) [PMID 33961781]; RRS1 (BioGRID) [PMID 22939629]; RSBN1 (BioGRID) [PMID 35271311]; RSBN1L (BioGRID) [PMID 35271311]; RSL1D1 (BioGRID) [PMID 35271311]; RSPRY1 (IntAct) [PMID 28877994]; RSRC1 (BioGRID) [PMID 35271311]; SAFB (IntAct) [PMID 28877994]; SAYSD1 (BioGRID) [PMID 36848233]; SBDS (BioGRID) [PMID 19602484]; SDAD1 (BioGRID) [PMID 35271311]; SDC4 (IntAct) [PMID 28877994]; SEC13 (IntAct) [PMID 28877994]; SEC23A (IntAct) [PMID 28877994].
RPL5 interacts with SEC23B (IntAct) [PMID 28877994]; SEC24C (IntAct) [PMID 28877994]; SEC61A1 (BioGRID) [PMID 26344197, 35271311]; SEC61B (BioGRID) [PMID 35271311]; SEC61G (BioGRID) [PMID 35271311]; SEH1L (IntAct) [PMID 28877994]; SEMA7A (IntAct) [PMID 28877994]; SEPHS1 (IntAct) [PMID 28877994]; SEPTIN2 (IntAct) [PMID 28877994]; SEPTIN7 (IntAct) [PMID 28877994]; SERBP1 (BioGRID) [PMID 35271311]; SERF2 (HPRD) [PMID 16263121]; SERPINH1 (IntAct) [PMID 28877994]; SET (IntAct) [PMID 28877994]; SETD1A (IntAct) [PMID 28877994]; SF1 (IntAct) [PMID 28877994]; SFPQ (IntAct) [PMID 28877994]; SGF29 (IntAct) [PMID 28877994]; SGTA (IntAct) [PMID 28877994]; SH3GL1 (IntAct) [PMID 28877994]; SH3KBP1 (IntAct) [PMID 28877994]; SHKBP1 (IntAct) [PMID 28877994]; SIPA1L3 (IntAct) [PMID 28877994]; SIRT6 (BioGRID) [PMID 34244565]; SIRT7 (BioGRID) [PMID 22586326].
RPL5 interacts with SLBP (IntAct) [PMID 28877994]; SLC1A2 (BioGRID) [PMID 26344197]; SLC25A5 (BioGRID) [PMID 22939629]; SMN1 (IntAct) [PMID 28877994]; SMN2 (IntAct) [PMID 28877994]; SMTN (IntAct) [PMID 28877994]; SNAI1 (BioGRID) [PMID 29331416]; SNCA (BioGRID) [PMID 36634849]; SNIP1 (IntAct/BioGRID) [PMID 28514442, 30404004]; SNRNP70 (IntAct/BioGRID) [PMID 28877994, 29802200]; SNRPF (BioGRID) [PMID 35271311]; SNU13 (BioGRID) [PMID 22939629]; SNW1 (IntAct) [PMID 28877994]; SNX9 (IntAct) [PMID 28877994]; SON (BioGRID) [PMID 35271311]; SORBS1 (IntAct) [PMID 28877994]; SORBS2 (IntAct) [PMID 28877994]; SOX2 (BioGRID) [PMID 34732716]; SPIN1 (BioGRID) [PMID 29547122]; SPINT1 (IntAct) [PMID 28877994]; SPP1 (BioGRID) [PMID 22779921]; SPTAN1 (IntAct/HPRD) [PMID 16263121, 28877994]; SPTBN1 (IntAct) [PMID 28877994]; SQSTM1 (IntAct) [PMID 28877994]; SRC (IntAct) [PMID 28877994].
RPL5 interacts with SRP14 (BioGRID) [PMID 33961781]; SRP19 (BioGRID) [PMID 35271311]; SRP54 (BioGRID) [PMID 35271311]; SRP68 (BioGRID) [PMID 35271311]; SRP72 (BioGRID) [PMID 35271311]; SRP9 (BioGRID) [PMID 35271311]; SRPK1 (BioGRID) [PMID 35271311]; SRPRA (BioGRID) [PMID 35271311]; SRPRB (BioGRID) [PMID 35271311]; SRRM2 (IntAct) [PMID 28877994]; SRRT (IntAct) [PMID 28877994]; SRSF1 (BioGRID) [PMID 29547122]; SRSF5 (BioGRID) [PMID 33961781]; SRSF6 (BioGRID) [PMID 35271311]; SSB (BioGRID) [PMID 35271311]; SSR1 (IntAct/BioGRID) [PMID 28877994, 35271311]; SSR3 (BioGRID) [PMID 22939629, 35271311]; SSR4 (BioGRID) [PMID 35271311]; SSRP1 (BioGRID) [PMID 35271311]; STAU1 (BioGRID) [PMID 23125841, 30948266, 35271311, 36232890]; STIP1 (BioGRID) [PMID 33239621]; STOML2 (IntAct) [PMID 28877994]; STON2 (IntAct) [PMID 28877994]; SUB1 (BioGRID) [PMID 35271311]; SUPT16H (BioGRID) [PMID 35271311].
RPL5 interacts with SURF2 (IntAct/BioGRID) [PMID 21900206, 26186194, 28514442, 33961781, 35271311]; TARDBP (BioGRID) [PMID 20020773]; TCOF1 (BioGRID) [PMID 35831314]; TCP1 (HPRD) [PMID 16263121]; TEX101 (IntAct/BioGRID) [PMID 30097533]; TIPARP (BioGRID) [PMID 35439318]; TMPO (BioGRID) [PMID 28902428]; TMSB4X (IntAct) [PMID 27184079]; TNF (BioGRID) [PMID 27545878]; TNIP1 (HPRD) [PMID 9687515]; TNPO1 (HPRD) [PMID 9687515]; TOP2B (BioGRID) [PMID 35271311]; TP53 (IntAct/BioGRID/HPRD) [PMID 7935455, 15308643, 22653443, 23169665, 23443559, 30252118 and 2 more]; TP73 (BioGRID) [PMID 25301064]; TPM3 (HPRD) [PMID 16263121]; TRA2B (BioGRID) [PMID 35271311]; TRIM25 (BioGRID) [PMID 29117863]; TRIM28 (BioGRID) [PMID 29955894]; TRIM31 (BioGRID) [PMID 34650049]; TRIM37 (BioGRID) [PMID 33194618]; TRIM67 (BioGRID) [PMID 36215168]; TRMT1L (BioGRID) [PMID 35271311]; TSC22D1 (IntAct/BioGRID) [PMID 21900206]; TSPYL5 (IntAct/BioGRID) [PMID 34591612]; TSR1 (BioGRID) [PMID 35271311].
RPL5 interacts with TUBA1A (BioGRID) [PMID 22939629]; TUBA1B (BioGRID) [PMID 22939629]; TUBG1 (BioGRID) [PMID 23443559]; U2SURP (BioGRID) [PMID 35271311]; UBA1 (HPRD) [PMID 16263121]; UBA52 (IntAct) [PMID 25901680, 29143818, 33479117]; UBE2M (BioGRID) [PMID 28581483]; UBE2O (BioGRID) [PMID 36273042]; UBL4A (BioGRID) [PMID 23246001]; UFL1 (BioGRID) [PMID 32807901, 35271311]; UFM1 (BioGRID) [PMID 35271311]; UPF1 (BioGRID) [PMID 35271311]; UPF2 (BIND/IntAct/BioGRID/HPRD) [PMID 15231747]; USP10 (BioGRID) [PMID 35271311]; USP14 (BioGRID) [PMID 30425250]; USP53 (BioGRID) [PMID 35654790]; VAPA (BioGRID) [PMID 26344197, 35271311]; VASN (BioGRID) [PMID 22939629]; VCAM1 (IntAct/BioGRID) [PMID 19738201, 22623428]; VHL (BioGRID) [PMID 22234250]; VRK1 (BioGRID) [PMID 28927264]; WDR18 (BioGRID) [PMID 35271311]; WDR5 (BioGRID) [PMID 33022573]; WDTC1 (BioGRID) [PMID 37689310]; WWP2 (BioGRID) [PMID 31048545].
RPL5 interacts with XPC (IntAct) [PMID 34591642]; XPO1 (BioGRID/HPRD) [PMID 16263121, 26673895]; XRN1 (BioGRID) [PMID 26344197]; YAF2 (BioGRID) [PMID 27684187]; YTHDC2 (BioGRID) [PMID 35271311]; YTHDF1 (BioGRID) [PMID 35271311]; YWHAZ (IntAct) [PMID 15161933]; ZBTB18 (IntAct) [PMID 35800763]; ZBTB48 (IntAct/BioGRID) [PMID 28514442]; ZNF330 (BioGRID) [PMID 34079125]; ZNF346 (BioGRID) [PMID 33961781]; ZNF467 (BioGRID) [PMID 33961781]; ZNF48 (BioGRID) [PMID 33961781]; ZNF512 (IntAct/BioGRID) [PMID 28514442, 33961781]; ZNF622 (BioGRID) [PMID 35271311]; ZNF707 (IntAct/BioGRID) [PMID 26186194, 28514442, 33961781]; ZNF746 (BioGRID) [PMID 25315684]; ZRANB1 (BioGRID) [PMID 35944360]; ZRANB2 (BioGRID) [PMID 35831314]; ZRSR2 (IntAct/BioGRID) [PMID 28514442].
RPL5 is in a complex with ACTA2 (CORUM) [PMID 12777385]; ACTG2 (CORUM) [PMID 12777385]; BRIX1 (CORUM) [PMID 12777385]; DDX21 (CORUM) [PMID 12777385]; DHX9 (CORUM) [PMID 12777385]; EBNA1BP2 (CORUM) [PMID 12777385]; EEF1A1 (CORUM) [PMID 12777385]; EEF2 (CORUM) [PMID 12777385]; FAU (CORUM) [PMID 14681386]; FBL (CORUM) [PMID 12777385]; GNL3 (CORUM) [PMID 12777385]; H1-10 (CORUM) [PMID 12777385]; H1-3 (CORUM) [PMID 12777385]; H2BC14 (CORUM) [PMID 12777385]; HNRNPA1 (CORUM) [PMID 12777385]; HNRNPM (CORUM) [PMID 12777385]; HNRNPU (CORUM) [PMID 12777385]; IGF2BP1 (CORUM) [PMID 12777385]; ILF2 (CORUM) [PMID 12777385]; ILF3 (CORUM) [PMID 12777385]; LUC7L2 (CORUM) [PMID 12777385]; LYAR (CORUM) [PMID 12777385]; MYBBP1A (CORUM) [PMID 12777385]; NAP1L1 (CORUM) [PMID 12777385]; NCL (CORUM) [PMID 12777385].
RPL5 is in a complex with NOLC1 (CORUM) [PMID 12777385]; NOP56 (CORUM) [PMID 12777385]; NOP58 (CORUM) [PMID 12777385]; NPM1 (CORUM) [PMID 12777385]; PWP1 (CORUM) [PMID 12777385]; RBM28 (CORUM) [PMID 12777385]; RNA28S5 (IntAct) [PMID 14681455, 25901680, 26684695, 30075139, 34081545, 36517592]; RNA5-8S5 (IntAct) [PMID 14681455, 25901680, 26684695, 30075139, 34081545, 36517592]; RNA5S17 (IntAct) [PMID 14681455, 25901680, 26684695, 30075139, 34081545, 36517592]; RPL10 (IntAct/CORUM) [PMID 12777385, 14681386, 14681455, 25901680, 26684695, 30075139 and 2 more]; RPL10A (IntAct/CORUM) [PMID 12777385, 14681386, 14681455, 25901680, 26684695, 30075139 and 2 more]; RPL10L (IntAct) [PMID 14681455, 25901680, 30075139]; RPL11 (IntAct/CORUM) [PMID 12777385, 14681386, 14681455, 25901680, 26684695, 30075139 and 2 more]; RPL12 (IntAct/CORUM) [PMID 12777385, 14681386, 14681455, 25901680, 26684695, 30075139 and 2 more]; RPL13 (IntAct/CORUM) [PMID 12777385, 14681386, 14681455, 25901680, 26684695, 30075139 and 2 more]; RPL13A (IntAct/CORUM) [PMID 12777385, 14681386, 14681455, 25901680, 26684695, 30075139 and 2 more]; RPL14 (IntAct/CORUM) [PMID 12777385, 14681386, 14681455, 25901680, 26684695, 30075139 and 2 more]; RPL15 (IntAct/CORUM) [PMID 12777385, 14681386, 14681455, 25901680, 26684695, 30075139 and 2 more]; RPL17 (IntAct/CORUM) [PMID 12777385, 14681386, 14681455, 25901680, 26684695, 30075139 and 2 more]; RPL18 (IntAct/CORUM) [PMID 12777385, 14681386, 14681455, 25901680, 26684695, 30075139 and 2 more]; RPL18A (IntAct/CORUM) [PMID 12777385, 14681386, 14681455, 25901680, 26684695, 30075139 and 2 more]; RPL19 (IntAct/CORUM) [PMID 12777385, 14681386, 14681455, 25901680, 26684695, 30075139 and 2 more]; RPL21 (IntAct/CORUM) [PMID 12777385, 14681386, 14681455, 25901680, 26684695, 30075139 and 2 more]; RPL22 (CORUM) [PMID 12777385, 14681386]; RPL23 (IntAct/CORUM) [PMID 12777385, 14681386, 14681455, 25901680, 26684695, 30075139 and 2 more].
RPL5 is in a complex with RPL23A (IntAct/CORUM) [PMID 12777385, 14681386, 14681455, 25901680, 26684695, 30075139 and 2 more]; RPL24 (IntAct/CORUM) [PMID 12777385, 14681386, 14681455, 25901680, 26684695, 30075139 and 2 more]; RPL26 (CORUM) [PMID 12777385, 14681386]; RPL27 (IntAct/CORUM) [PMID 12777385, 14681386, 14681455, 25901680, 26684695, 30075139 and 2 more]; RPL27A (IntAct/CORUM) [PMID 12777385, 14681386, 14681455, 25901680, 26684695, 30075139 and 2 more]; RPL28 (IntAct/CORUM) [PMID 12777385, 14681386, 14681455, 25901680, 26684695, 30075139 and 2 more]; RPL29 (IntAct/CORUM) [PMID 12777385, 14681386, 14681455, 25901680, 26684695, 30075139 and 2 more]; RPL3 (IntAct/CORUM) [PMID 12777385, 14681386, 14681455, 25901680, 30075139]; RPL30 (IntAct/CORUM) [PMID 12777385, 14681386, 14681455, 25901680, 26684695, 30075139 and 2 more]; RPL31 (IntAct/CORUM) [PMID 12777385, 14681386, 14681455, 25901680, 26684695, 30075139 and 2 more]; RPL32 (IntAct/CORUM) [PMID 12777385, 14681386, 14681455, 25901680, 26684695, 30075139 and 2 more]; RPL34 (IntAct/CORUM) [PMID 14681386, 14681455, 25901680, 26684695, 30075139, 34081545 and 1 more]; RPL35 (IntAct/CORUM) [PMID 12777385, 14681386, 14681455, 25901680, 26684695, 30075139 and 2 more]; RPL35A (IntAct/CORUM) [PMID 12777385, 14681386, 14681455, 25901680, 26684695, 30075139 and 2 more]; RPL36 (IntAct/CORUM) [PMID 12777385, 14681386, 14681455, 25901680, 26684695, 30075139 and 2 more]; RPL36A (IntAct/CORUM) [PMID 12777385, 14681386, 14681455, 25901680, 26684695, 30075139 and 2 more]; RPL37 (IntAct/CORUM) [PMID 14681386, 14681455, 25901680, 26684695, 30075139, 34081545 and 1 more]; RPL37A (IntAct/CORUM) [PMID 12777385, 14681386, 14681455, 25901680, 26684695, 30075139 and 2 more]; RPL38 (IntAct/CORUM) [PMID 14681386, 14681455, 25901680, 26684695, 30075139, 34081545 and 1 more]; RPL39 (IntAct/CORUM) [PMID 12777385, 14681386, 14681455, 25901680, 26684695, 30075139 and 2 more]; RPL39L (IntAct) [PMID 14681455, 25901680, 30075139]; RPL3L (IntAct) [PMID 14681455, 25901680, 26684695, 30075139, 34081545, 36517592]; RPL4 (IntAct/CORUM) [PMID 12777385, 14681386, 14681455, 25901680, 26684695, 30075139 and 2 more]; RPL41 (IntAct/CORUM) [PMID 14681386, 14681455, 25901680, 26684695, 30075139, 34081545 and 1 more]; RPL6 (IntAct/CORUM) [PMID 12777385, 14681386, 14681455, 25901680, 26684695, 30075139 and 2 more].
RPL5 is in a complex with RPL7 (IntAct/CORUM) [PMID 12777385, 14681386, 14681455, 25901680, 26684695, 30075139 and 2 more]; RPL7A (IntAct/CORUM) [PMID 12777385, 14681386, 14681455, 25901680, 26684695, 30075139 and 2 more]; RPL8 (IntAct/CORUM) [PMID 12777385, 14681386, 14681455, 25901680, 26684695, 30075139 and 2 more]; RPL9 (IntAct/CORUM) [PMID 12777385, 14681386, 14681455, 25901680, 26684695, 30075139 and 2 more]; RPL9P7 (IntAct/CORUM) [PMID 12777385, 14681386, 14681455, 25901680, 26684695, 30075139 and 2 more]; RPL9P8 (IntAct/CORUM) [PMID 12777385, 14681386, 14681455, 25901680, 26684695, 30075139 and 2 more]; RPLP0 (IntAct/CORUM) [PMID 12777385, 14681386, 14681455, 25901680, 26684695, 30075139 and 2 more]; RPLP1 (IntAct/CORUM) [PMID 12777385, 14681386, 14681455, 25901680, 26684695, 30075139 and 2 more]; RPLP2 (IntAct/CORUM) [PMID 12777385, 14681386, 14681455, 25901680, 26684695, 30075139 and 2 more]; RPS10 (CORUM) [PMID 14681386]; RPS11 (CORUM) [PMID 12777385, 14681386]; RPS12 (CORUM) [PMID 12777385, 14681386]; RPS13 (CORUM) [PMID 12777385, 14681386]; RPS14 (CORUM) [PMID 12777385, 14681386]; RPS15 (CORUM) [PMID 12777385, 14681386]; RPS15A (CORUM) [PMID 12777385, 14681386]; RPS16 (CORUM) [PMID 12777385, 14681386]; RPS17 (CORUM) [PMID 12777385, 14681386]; RPS18 (CORUM) [PMID 12777385, 14681386]; RPS19 (CORUM) [PMID 14681386]; RPS2 (CORUM) [PMID 12777385, 14681386]; RPS20 (CORUM) [PMID 14681386]; RPS21 (CORUM) [PMID 14681386]; RPS23 (CORUM) [PMID 12777385, 14681386]; RPS24 (CORUM) [PMID 12777385, 14681386].
RPL5 is in a complex with RPS25 (CORUM) [PMID 14681386]; RPS26 (CORUM) [PMID 14681386]; RPS27 (CORUM) [PMID 14681386]; RPS27A (CORUM) [PMID 14681386]; RPS28 (CORUM) [PMID 14681386]; RPS29 (CORUM) [PMID 12777385, 14681386]; RPS3 (CORUM) [PMID 14681386]; RPS3A (CORUM) [PMID 12777385, 14681386]; RPS4X (CORUM) [PMID 14681386]; RPS4Y1 (CORUM) [PMID 14681386]; RPS5 (CORUM) [PMID 14681386]; RPS6 (CORUM) [PMID 12777385, 14681386]; RPS7 (CORUM) [PMID 12777385, 14681386]; RPS8 (CORUM) [PMID 12777385, 14681386]; RPS9 (CORUM) [PMID 12777385, 14681386]; RPSA (CORUM) [PMID 14681386]; RSL1D1 (CORUM) [PMID 12777385]; SCYL2 (CORUM) [PMID 12777385]; SLC25A5 (CORUM) [PMID 12777385]; SNU13 (CORUM) [PMID 12777385]; SRP14 (CORUM) [PMID 12777385]; SRPK1 (CORUM) [PMID 12777385]; TCOF1 (CORUM) [PMID 12777385]; TOP1 (CORUM) [PMID 12777385]; TUBA1A (CORUM) [PMID 12777385].
RPL5 is in a complex with TUBB1 (CORUM) [PMID 12777385]; TUFM (CORUM) [PMID 12777385]; U2AF1 (CORUM) [PMID 12777385]; U2AF2 (CORUM) [PMID 12777385]; UBA52 (IntAct/CORUM) [PMID 14681386, 14681455, 25901680, 26684695, 30075139, 34081545 and 1 more]; YBX1 (CORUM) [PMID 12777385].